Compound: Leukotriene B4
Organism: Homo sapiens
Source: Probes & Drugs

Targets (5):
- PPARA (peroxisome proliferator activated receptor alpha): activator
- LTB4R2 (leukotriene B4 receptor 2): inhibitor, partial agonist; biochemical pActivity 7.6
- ALDH1A1 (aldehyde dehydrogenase 1 family member A1): biochemical pActivity 5.15
- TRPV1 (transient receptor potential cation channel subfamily V member 1): agonist; biochemical pActivity 4.9
- LTB4R (leukotriene B4 receptor): agonist; biochemical pActivity 8.72
